Organism: Homo sapiens
Source: Probes & Drugs

Targets (8):
- BTK (Bruton tyrosine kinase): biochemical pActivity 5.48
- JAK3 (Janus kinase 3): biochemical pActivity 6.06
- KDR (kinase insert domain receptor): biochemical pActivity 7.77
- LCK (LCK proto-oncogene, Src family tyrosine kinase): biochemical pActivity 9.3
- MAPK14 (mitogen-activated protein kinase 14): biochemical pActivity 8.05
- SRC (SRC proto-oncogene, non-receptor tyrosine kinase): biochemical pActivity 7.77
- SYK (spleen associated tyrosine kinase): biochemical pActivity 5.96
- TYK2 (tyrosine kinase 2): biochemical pActivity 5.56

Compound: PD085056
